# DNA damage response, signal transduction by p53 class mediator

Organism: Sus scrofa
Source: Gene Ontology annotations
Aspect: biological process
Evidence codes: IBA biological aspect of ancestor; IEA electronic annotation; ISS sequence or structural similarity

A cascade of processes induced by the cell cycle regulator phosphoprotein p53, or an equivalent protein, in response to the detection of DNA damage.

Genes annotated directly (4):
- MYO6 (myosin VI): involved in, IEA; ISS
- RPS6KA6 (ribosomal protein S6 kinase A6): involved in, IBA; IEA
- USP10 (ubiquitin specific peptidase 10): involved in, IBA; IEA
- FOXM1 (forkhead box M1): involved in, IBA; IEA

Genes annotated directly: involved in, IEA (19):
BCL3, CDKN1A, MDM2, BATF, KAT5, SESN2, RPL26, CASP2, PAXIP1, ATRX, RPS27L, E2F7, PML, ACER2, TFAP4, CHEK2, HIPK2, NDRG1, PIDD1

Identifier: GO:0030330
Parent terms: is a signal transduction in response to DNA damage; is a signal transduction by p53 class mediator
